BTBD16 (Homo sapiens): relations recorded in MSigDB transcription factor motif sets

BTBD16 has its expression controlled by ELF1; ELK1; ETS1; ETS2; ETV4; RFX1.